Organism: Homo sapiens
Source: Harmonizome dataset TISSUES Text-mining Tissue Protein Expression Evidence Scores
Set type: tissue
Association: protein-tissue associations from automated text-mining of biomedical literature
Measurement: association by text-mining

Genes (29):
PAOX GNB1 CCT5 ADH1A MSRA CHRFAM7A SNORA29 ADH4 CLIP1 ADH1B AKT3 PCK2 HK2 PCK1 DSPP ACHE ATP11A MYB TUBA1A PTPA DNMT3B LOX GLUL CAT RNASEH2A
H3-7 H3-3A H3-3B GJA1

Set: mesocotyl
The internode between the scutellar node and coleoptile in the embryo and seedling of Poaceae. (BRENDA Tissue and Enzyme Source Ontology, BTO_0001467)
